Organism: Homo sapiens
Source: Harmonizome dataset WikiPathways Pathways 2024
Set type: pathway
Association: protein-pathway associations from curated pathways
Measurement: association by literature curation

Genes (22):
ADIPOQ, CEBPD, CEBPA, NR3C1, INSR, RXRA, SLC2A4, TNF, FOXO1, PPARG, NRIP1, IL6, MAPK8, CREB1, IRS1, LPIN1, CEBPB, IRS2, LEP, PCK2, PPARGC1A, TWIST1

Gene set: Transcription factor regulation in adipogenesis
Link: https://www.wikipathways.org/pathways/WP3599.html
